GO0002740 negative regulation of cytokine secretion involved in immune response
Homo sapiens, miEAA, miRWalk GO mature

microRNAs (3):
- hsa-miR-106a-5p
- hsa-miR-19a-3p
- hsa-miR-203a-3p
